Organism: Homo sapiens
Source: Probes & Drugs

Targets (5):
- ALDH1A1 (aldehyde dehydrogenase 1 family member A1): biochemical pActivity 4.65
- LMNA (lamin A/C): biochemical pActivity 4.95
- RORC (RAR related orphan receptor C): biochemical pActivity 4.68
- SMN1 (survival of motor neuron 1, telomeric): biochemical pActivity 6.85
- TP53 (tumor protein p53): biochemical pActivity 5.5

Compound: PD232224
